MP_ABNORMAL_PURKINJE_CELL_MITOCHONDRIAL_MORPHOLOGY
Mus musculus, MSigDB 2026.2.Mm, Mammalian Phenotype Ontology

any structural anomaly of the semiautonomous, self replicating organelles in the Purkinje cells

Exact source: MP:0014331

Members (7):
Cacna1a Bcl2l2 Slc25a46 Hgsnat Grid2 Kcnd3 Pvalb
